microRNA set: GO0045063 t helper 1 cell differentiation
Species: Mus musculus
Database: miEAA, miRWalk GO mature

microRNAs (3):
mmu-miR-149-5p, mmu-miR-24-3p, mmu-miR-26b-5p
